Organism: Homo sapiens
Source: miEAA, miRTarBase mature

microRNAs (4):
- hsa-miR-218-5p
- hsa-miR-335-5p
- hsa-miR-877-3p
- hsa-miR-92a-3p

microRNA set: PDIA4
